Dystonic Disorders
Homo sapiens, Harmonizome dataset HuGE Navigator Gene-Phenotype Associations

Set type: phenotype
Association: gene-phenotype associations by automated GWAS curation
Measurement: genetic association by text-mining

Genes (30):
- DRD5 (dopamine receptor D5)
- APOE (apolipoprotein E)
- HLA-DRB1 (major histocompatibility complex, class II, DR beta 1)
- ATP1A3 (ATPase Na+/K+ transporting subunit alpha 3)
- TOR1B (torsin family 1 member B)
- GABRA1 (gamma-aminobutyric acid type A receptor subunit alpha1)
- MR1 (major histocompatibility complex, class I-related)
- LRRK2 (leucine rich repeat kinase 2)
- GABRG2 (gamma-aminobutyric acid type A receptor subunit gamma2)
- STON2 (stonin 2)
- KLC1 (kinesin light chain 1)
- TAF1 (TATA-box binding protein associated factor 1)
- TH (tyrosine hydroxylase)
- NKX2-1 (NK2 homeobox 1)
- GABRB3 (gamma-aminobutyric acid type A receptor subunit beta3)
- SPR (sepiapterin reductase)
- ARSG (arylsulfatase G)
- DRD1 (dopamine receptor D1)
- TOR1A (torsin family 1 member A)
- PRKN (parkin RBR E3 ubiquitin protein ligase)
- THAP1 (THAP domain containing 1)
- PRKRA (protein activator of interferon induced protein kinase EIF2AK2)
- PTS (6-pyruvoyltetrahydropterin synthase)
- BDNF (brain derived neurotrophic factor)
- PCBD1 (pterin-4 alpha-carbinolamine dehydratase 1)
- TBP (TATA-box binding protein)
- GCH1 (GTP cyclohydrolase 1)
- ATP13A2 (ATPase cation transporting 13A2)
- QDPR (quinoid dihydropteridine reductase)
- SGCE (sarcoglycan epsilon)
